Organism: Escherichia coli K-12
Source: Gene Ontology annotations
Aspect: molecular function
Evidence codes: IBA biological aspect of ancestor; IDA direct assay; IEA electronic annotation

Genes annotated directly (1):
- purF: enables, IDA PMID:372191; IDA PMID:7037784; IEA; IBA

GO term: amidophosphoribosyltransferase activity
Catalysis of the reaction: 5-phospho-beta-D-ribosylamine + L-glutamate + diphosphate = 5-phospho-alpha-D-ribose 1-diphosphate + L-glutamine + H2O.
Identifier: GO:0004044
Parent terms: is a pentosyltransferase activity
